GO term: lysosomal proton-transporting V-type ATPase complex
Species: Rattus norvegicus
Database: Gene Ontology annotations
Description: A proton-transporting two-sector ATPase complex found in the lysosomal membrane, where it acts as a proton pump to mediate acidification of the lysosomal lumen.
Identifier: GO:0046611
Synonyms: lysosomal hydrogen-translocating V-type ATPase complex
Parent terms: is a vacuolar proton-transporting V-type ATPase complex; part of lysosomal membrane
Aspect: cellular component
Evidence codes: IEA electronic annotation; ISO sequence orthology

Genes annotated directly (1):
- Atp6v1d (ATPase H+ transporting V1 subunit D): part of, IEA; ISO

Genes annotated directly: part of, ISO (6):
- Atp6ap1 (ATPase H+ transporting accessory protein 1)
- Atp6v0c (ATPase H+ transporting V0 subunit C)
- Atp6v0d1 (ATPase H+ transporting V0 subunit D1)
- Atp6v1a (ATPase H+ transporting V1 subunit A)
- Atp6v1e1 (ATPase H+ transporting V1 subunit E1)
- Spaar (small regulatory polypeptide of amino acid response)
